Organism: Homo sapiens
Source: miEAA, GO Annotations indirect mature

microRNAs (7):
- hsa-let-7a-5p
- hsa-miR-155-5p
- hsa-miR-30a-5p
- hsa-miR-32-5p
- hsa-miR-92a-3p
- hsa-miR-92b-3p
- hsa-miR-93-3p

microRNA set: postsynaptic modulation of chemical synaptic transmission (GO:0099170)
